Organism: Xenopus tropicalis
Source: Alliance of Genome Resources disease annotations
Evidence codes: IEA electronic annotation

Associated genes (1):
- kif5a (kinesin family member 5A): implicated via orthology, IEA based on KIF5A (Hsa)

Disease: amyotrophic lateral sclerosis type 25
An amyotrophic lateral sclerosis that is characterized by rapidly progressive muscle weakness and death due to respiratory failure and that has material basis in heterozygous mutation in the KIF5A gene on chromosome 12q13. ALS25 may have a lower median age at onset (46.5 years) and longer median survival (10 years) than that found in epidemiologic studies (62.5 years and 20 to 30 months, respectively).
Identifier: DOID:0081379
Synonyms: ALS25; amyotrophic lateral sclerosis 25; KIF5A-related amyotrophic lateral sclerosis
Parent terms: is a autosomal dominant disease; is a amyotrophic lateral sclerosis
